GO term: mechanoreceptor differentiation
Species: Sus scrofa
Database: Gene Ontology annotations
Description: The process in which a relatively unspecialized cell acquires specialized features of a mechanoreceptor, a cell specialized to transduce mechanical stimuli and relay that information centrally in the nervous system.
Identifier: GO:0042490
Parent terms: is a neuron differentiation
Child terms with annotated genes: neuromast hair cell differentiation (2); inner ear receptor cell differentiation (16)
Aspect: biological process
Evidence codes: IBA biological aspect of ancestor; ISS sequence or structural similarity

Genes annotated directly (4):
- MYO7A (myosin VIIA): acts upstream of or within, ISS
- NTRK1 (neurotrophic receptor tyrosine kinase 1): involved in, IBA
- NTRK2 (neurotrophic receptor tyrosine kinase 2): involved in, IBA
- NTRK3 (neurotrophic receptor tyrosine kinase 3): involved in, IBA

Further genes annotated to more specific terms (18):
SLC4A7 GABRA5 JAG1 WHRN PLS1 MYO6 PAFAH1B1 IFT88 KCNQ1 GABRB3 LOC100515559 JAG2 CLRN2 TMEM132E SLC44A4 TSKU SOD1 MYO3B
